Transcription factor: ZNF440 (zinc finger protein 440)
Species: Homo sapiens
Database: ChEA3 tissue library, other lower GI
Content: genes co-expressed with the factor in samples of this tissue

Co-expressed genes (300):
ZNF439, SREK1, PLEKHA1, SCAF11, SCAI, ODF2L, NEMF, RBM39, ZNF397, NSD3, MRE11, RP11-632K20.7, GTPBP10, ZNF566, EIF4E, CRLF3, N4BP2L2, GK5, ZNF431, THOC2, CCDC39, PIGA, ZMYM6, NKTR, MRPL42,
KTN1, SHTN1, SANBR, ZNF615, RNF115, HOOK3, ORC2, CARF, ZNF486, ZMAT1, PNISR, ARID4B, KIAA1958, MDM4, AC026348.1, ZNF197, CEP43, BAZ1A, PAWR, HOOK1, AGO3, ZKSCAN1, CTD-2245F17.3, ZNF268, SNRNP48,
EHF, ZNF264, TMEM232, HERC4, ZNF799, SPPL2A, MIOS, TYW5, ERICH3, CCDC66, CCP110, OMA1, TMEM68, GPBP1, SENP6, ZNG1A, USP33, CCNT2, PRKAA2, ESCO1, FSD1L, GOLGA6L9, ZNF33A, PRRG4, XIAP,
CHORDC1, CACUL1, ZNF136, FNBP1L, OTUD6B, RP11-255H23.2, ZNG1B, ATXN3, ZNF432, DDHD2, CFAP43, CRYZL1, ZNF100, THOC1, DNTTIP2, RBM25, ZNF347, ZFP30, S100PBP, NAA16, RP11-313J2.1, SLX4IP, ICA1L, NUP62CL, ZNF587,
CERT1, PHIP, PAPOLG, ZNF37BP, CNOT7, PAN3, ZNF83, STAM2, KLHL28, CFAP44, RP3-382I10.7, ZFP14, ZNF708, E2F5, PRPF40A, SFPQ, OTUD7B, ZNF675, ZNF714, CCNT1, BCLAF1, RAB3IP, SINHCAF, UFL1, PPP1R9A,
HAUS3, EMC2, COL28A1, EFCAB7, ZNF702P, TAS2R20, SPEF2, ZFC3H1, SUV39H2, REST, ZFYVE16, CEP44, IFT80, LRRC34, ERI2, ZNF841, CEP83, GTF2H2, SENP7, MFSD8, TAF1B, TMEM170A, RFX3, SRSF11, SLC33A1,
CLK4, SMIM14, RASA2, SRSF10, AFTPH, RUNDC3B, TRNT1, ZNF107, ZNF493, ABHD18, RAB2B, CNTN3, UBN2, IFT74, U2SURP, MAGT1, CCAR1, ZBTB10, ZNF253, RSPH4A, ARID4A, RPGR, ZNF326, SS18L1, ZNF680,
SLC22A16, INTS2, USP8, FNBP4, MPHOSPH9, GTF2H2C_2, GEN1, MAK, ODR4, RP11-366M4.11, WEE1, RUFY2, FEZ2, GPALPP1, ALG6, GMFB, HSP90AA1, AMD1, DNM1L, ZNF33B, ZNF443, DGKH, ASB14, CLHC1, TADA2A,
GXYLT1, CFLAR, DCAF17, CFAP70, ITSN2, RP11-213G2.3, GOLGA8J, MYSM1, LUC7L3, PLEKHG7, SRP19, CSPG4P12, FBXO22, TRIM13, BLZF1, ZNF626, KMT5B, EFCAB13, TRMT9B, EBAG9, ZNF780B, ZDHHC21, SNAPC3, KIF3A, DNAJB14,
CLK1, SMC5, MBTD1, WSB1, DHX36, TSGA10, RAPGEF4, ZDHHC17, SLC25A40, DDX6, IRAK4, TXK, PM20D2, SNX14, ANKRD12, HSPH1, ZDHHC13, UBA6, THAP12, FAM76B, AKAP19, TIAL1, ENPP5, MIER1, APPL1,
ALG10B, GCFC2, YIPF6, HNRNPDL, LYRM7, VPS54, CCT6A3P, DNAL1, ZFAND4, RUFY3, MTA3, APPBP2, DTHD1, ZNF285, TMEM33, SEPTIN14, CDC42SE2, KRIT1, ZNF595, FCHO2, ZNF737, EED, RP11-437B10.1, ZCCHC4, MPPED2,
DBT, PCMTD1, OMG, TMTC3, DZIP3, ST8SIA5, BKGD, ZNF43, PTBP2, ANGEL2, UBE2W, TTC14, STAU2, ZNF529, RBM41, BDP1, CCDC186, CTNNAL1, ZNF24, DENND6A, STXBP3, PHC3, SMC6, PUS10, ZNF329
